response to ethanol
Bos taurus, Gene Ontology annotations

Any process that results in a change in state or activity of a cell or an organism (in terms of movement, secretion, enzyme production, gene expression, etc.) as a result of an ethanol stimulus.

Identifier: GO:0045471
Parent terms: is a response to alcohol
Child terms with annotated genes: behavioral response to ethanol (1); cellular response to ethanol (2)
Aspect: biological process
Evidence codes: IEA electronic annotation; ISS sequence or structural similarity

Genes annotated directly (1):
- SOD1 (superoxide dismutase 1): involved in, ISS

Genes annotated directly: involved in, IEA (4):
TH, GRIN2B, GRIN2A, GRIN1

Further genes annotated to more specific terms (3):
DBH, ADCY7, GLRA1
